# MAP3K3

Organism: Homo sapiens
Source: miEAA, NPInter mature

microRNAs (46):
hsa-miR-424-3p hsa-miR-133b hsa-miR-1205 hsa-miR-19a-3p hsa-miR-24-2-5p hsa-miR-374b-3p hsa-miR-580-3p hsa-miR-1200 hsa-miR-19b-2-5p hsa-miR-96-3p hsa-miR-193a-3p hsa-miR-1182 hsa-miR-4324 hsa-miR-3160-3p hsa-miR-647 hsa-miR-4329 hsa-miR-497-3p hsa-miR-374a-3p hsa-miR-644a hsa-miR-133a-3p hsa-miR-19b-1-5p hsa-miR-16-1-3p hsa-miR-1271-5p hsa-miR-544b hsa-miR-194-5p
hsa-miR-195-3p hsa-miR-182-3p hsa-miR-942-5p hsa-miR-657 hsa-miR-6838-5p hsa-miR-4303 hsa-miR-190a-5p hsa-miR-4251 hsa-miR-15a-3p hsa-miR-544a hsa-miR-4328 hsa-miR-1304-5p hsa-miR-193b-3p hsa-miR-212-3p hsa-miR-410-3p hsa-miR-548d-3p hsa-miR-15b-3p hsa-miR-661 hsa-miR-132-3p hsa-miR-181c-3p hsa-miR-548x-3p
